# regulation of amyloid-beta clearance

Organism: Homo sapiens
Source: miEAA, miRPathDB GO Biological process mature

microRNAs (3):
hsa-miR-145-5p, hsa-miR-3659, hsa-miR-9-5p
